SRSF7 K562
Homo sapiens, ENCODE eCLIP, as collected in the RBP Gene Set Collection v1.0

Content: genes whose RNA carries reproducible eCLIP peaks of the protein in the named cell line

Bound RNAs (312):
SF3B2, CELF1, LUC7L3, RANBP1, UCA1, NUCKS1, HNRNPM, EZH2, UBTF, ZCCHC17, GNB1L, CCNL1, SSR1, SARS1, LINC01203, NMU, RASSF1, HSP90AB1, TMED9, RAD21, NOAZFP, SNRPG, KIF14, UBN1, TAL1,
ARGLU1, TANGO2, SLC25A21, SNHG8, HSP90AA1, NDUFS2, G3BP2, HMGB2, OPLAH, RPL19, EWSR1, COL18A1, GMNN, PABPN1, UBE2Q2, LINC01089, ANP32A, CDCA8, MARCHF6, POLR3GL, MIR3667HG, CLTC, HUWE1, ISYNA1, BPTF,
MAX, ACIN1, RHOBTB3, MTDH, DYRK1A, TCERG1, STMN1, EIF3J, SSB, ANKRD11, DGCR8, CNOT1, MIR142HG, SNRNP200, VIM, SAFB, CA8, LUC7L, BCL2L2-PABPN1, METAP2, MICALL2, KHDC4, RBMX, DKC1, SMARCC1,
BUB1B, AGRN, HNRNPUL2, NASP, TARS1, NPM1, RDX, VWDE, PTMS, TARDBP, ZCCHC7, BMS1, PPME1, NOM1, HIRA, EIF3D, ATAD2, ELOF1, HMGB1, RTL10, PRRC2C, POLG-DT, GAK, FMC1-LUC7L2, RPS9,
DDX39A, ABO, TMEM164, IWS1, HDGF, THRAP3, IPO5, PCBP2, DVL1, SLTM, HSPA5, SREK1, LINC01029, FRRS1, ZGPAT, ESF1, IPO7, HNRNPA1, PTMA, NEAT1, ANP32E, SNHG32, DIDO1, GABRE, CDK1,
SET, ZFP91-CNTF, GOLGA2, ZCRB1, SDF4, EIF4G2, EIF3A, MATR3, SAP30BP, RINT1, PTP4A2, TOP1, UPF3B, DDX42, PCNP, PPIG, PLEKHB2, RSL1D1, NOL7, PRC1, PDIA4, HEMGN, DYNC1H1, SPAG5, CFAP298,
MALAT1, NARF, CEP295, VIRMA, ZNF326, LYAR, PELP1, STXBP2, SCARNA2, TRIP12, CPSF6, NARS1, NUP153, SCARNA9, TAF15, BAZ2A, SRPK2, POLE3, CCAR1, HSP90B1, MED10, GP6-AS1, MIR3652, PRP4K, UBC,
TXNRD2, DEK, CANX, EIF4A2, FAM50A, MSH5, EIF3M, ADD1, UBE3A, LSM7, CTSL, GGA2, PNISR, WEE1, KEL, ILF3, NAP1L4, CMSS1, TRRAP, QSOX2, SPPL2B, CPNE7, RHOF, GS1-600G8.3, GIGYF2,
RSKR, RN7SKP71, RNA5-8SP6, TBCA, CHMP2A, FAM178B, HNRNPH3, SETD5, TFR2, H2BC11, TRAF4, H3-3B, PRKDC, EIF5B, ZFR, TAF1D, RRP7BP, WDR43, FOXJ3, MAT2A, TENT4A, DYNC1LI2, APLP2, LONP1, MSH5-SAPCD1,
USP48, SRRM1, PIGQ, PCM1, HNRNPH1, AGAP1, KPNA4, PIGS, ZRANB2, AKAP9, SLC4A2, ATXN2L, PRDX6, RBM25, MIER1, MPP1, C22orf39, TRIM44, CDK6, MSN, NOP58, ERH, B3GALT1-AS1, HDAC7, NAP1L1,
SMYD3, SFPQ, ZNF638, CDK8, TPR, RHOT2, CREBZF, HNRNPC, ZFP91, SETDB1, CIZ1, NUCLEOLIN, BIRC5, SRSF7, CFAP298-TCP10L, SRRM2, CCDC9, OGA, NRDC, PTPRS, TOMM20, RBM39, SUGP2, LSM8, GTPBP4,
KRT8, POLR1A, ZFAS1, EHMT2, BCL7A, SRSF11, NUP214, ANKRD10, PIP4K2A, HNRNPL, CENPB, LUC7L2, KMT2E, MED15, SAMD1, RNF168, RPS23, ANP32B, MSH6, RN7SKP80, HNRNPUL2-BSCL2, DDX46, TPM3, PPP2R5A, MORF4L2,
EPB41, PRKCB, HSP90AB2P, PPM1G, SEC13, TMCO1, WDR4, MCM3, SRSF6, NONO, SNHG12, KTN1
